PMC9304422-41698 2022 295 MOESM3 ESM.xlsx-DM memoryCD8Tcells-Genes DMPK
Homo sapiens, Enrichr library Rummagene kinases

Study: PMC9304422
Set type: gene sets mined from supplementary tables of open-access papers
Resource: https://rummagene.com/

Genes (866):
AADAT ABCA7 ABR ACTL6B ACTN1 ACTN2 ADAM12 ADAM32 ADAMTS16 ADAMTS20 ADAMTS5 ADAMTSL3 ADCY2 ADGRA3 ADGRL2 ADGRL4 ADGRV1 ADRA1B ADRA1D ADRB3 AGBL4 AGRN AK5 ALDH1A2 ALDH1L1
ALDH4A1 ALKAL1 ALX1 AMOTL1 ANK1 ANKK1 ANKRD53 ANO1 ANO3 AOX1 APCDD1 ARHGAP22 ARHGAP40 ARHGEF10 ARHGEF4 ARMH1 ARRDC4 ARTN ASIC2 AXIN2 B3GALNT1 B3GNT7 B4GALNT2 BAIAP2 BARHL2
BARX1 BASP1 BCAR1 BCOR BHLHE40 BICC1 BMP4 BMP7 BMPR1B BNIP3 BRINP2 BTBD3 C1QC C1QTNF12 CABCOCO1 CABP7 CACNA1B CACNA1D CACNA2D1 CACNA2D2 CACNA2D3 CACNB2 CACNG8 CADPS2 CAMK2G
CAND2 CARD10 CARD14 CASKIN1 CAVIN1 CAVIN3 CBLN1 CBLN2 CBLN4 CBX4 CBY2 CCDC169 CCDC177 CCDC178 CCDC68 CCDC85A CCDC85C CCN1 CCN2 CCNA1 CCSER1 CD6 CDCP1 CDH1 CDH2
CDH3 CDH4 CDH8 CDK5R2 CDKN1C CDT1 CELF4 CELSR1 CFAP221 CFAP90 CHGA CHL1 CHODL CHRM2 CHRNA4 CHST13 CHST8 CHST9 CIDEA CILP2 CLDN10 CLDN11 CLMP CLSTN1 CLVS2
CMSS1 CMTM2 CNGA3 CNN3 CNTN4 CNTNAP2 CNTNAP5 COBL COL11A2 COL23A1 COL24A1 COL25A1 COL26A1 COL4A1 COL4A2 COLEC11 COX6B2 CPLX2 CPNE9 CPXM2 CR1 CR1L CRAMP1 CRISPLD1 CRISPLD2
CRYAA CRYBA2 CRYM CSMD1 CTBP1 CTNNA2 CTNND2 CTTNBP2 CXCL1 CXCL2 CXCL3 CXCL5 CXCL6 CYB5R2 CYP1B1 CYP26B1 CYP2S1 CYP2W1 CYYR1 DAB1 DAB2IP DACH1 DBP DBX1 DBX2
DCLK1 DDN DDX25 DEUP1 DGKZ DIO3 DIXDC1 DKK1 DKK2 DLC1 DLGAP1 DLK1 DNAH9 DNAJC6 DNALI1 DNER DOCK1 DOHH DPP10 DPP6 DPYS DPYSL4 DRC1 DRD5 DSC3
DSCAM DUOX1 DUOX2 DUOXA2 DYNC2I1 DYSF EBF2 EBF3 EDAR EDIL3 EFNA5 EFS EGFLAM EGLN3 EGR3 ELAVL2 ELAVL4 ELOVL2 EN1 ENTPD8 ENTREP2 EPB41L3 EPHA5 EPHA6 EPHA7
EPHB2 ERBB4 ERRFI1 ESAM ESRP2 ESRRG EVC2 EYA2 EYA4 FAAH FAM135B FAM163A FAM181B FAM20C FAM217B FAM221A FAM43B FAT1 FAT4 FBN2 FBXL7 FBXO17 FBXO39 FCMR FERD3L
FEZF1 FEZF2 FGF12 FGF18 FGF22 FGF23 FGF4 FGF8 FGFR3 FIGLA FIGN FLRT2 FN3K FNDC4 FOXA2 FOXD3 FOXD4 FOXD4L1 FOXD4L3 FOXD4L4 FOXD4L5 FOXD4L6 FOXF2 FOXG1 FOXI1
FOXI2 FOXQ1 FRAS1 FRZB FSCN1 FSTL4 FZD1 FZD10 FZD8 G0S2 GABRA2 GABRA4 GABRA5 GABRB3 GABRG3 GAL3ST3 GALNT13 GALNT17 GALNT9 GALNTL6 GALR1 GATA6 GBX2 GCM2 GDA
GDNF GFRA1 GHR GJD2 GLDN GLP1R GLRA1 GLRA3 GLRB GNAI1 GNAL GNG4 GNMT GPC6 GPR135 GPR139 GPR143 GPR25 GPR26 GPR39 GRB14 GREB1L GRHL2 GRIA2 GRIK2
GRIN3A GRM6 GRM7 GSC GSC2 GSE1 GSTM3 GSX1 GUCY1A1 GUCY1B1 GUCY2D HAND1 HAS3 HCN1 HDAC4 HERC2 HEYL HLCS HMCN1 HMGCLL1 HOOK1 HOXA6 HOXA9 HOXC12 HOXC13
HOXD1 HOXD11 HOXD12 HOXD8 HOXD9 HPCAL4 HRH3 HS3ST1 HS3ST6 HSPB9 HTR1B HTR2C HTR4 HYDIN ICAM4 ID4 IGF1R IGFBP3 IGFBP5 IGFN1 IGSF21 INA INAVA INHBB INSC
INSR INSYN2A IQSEC3 IRS2 IRX1 IRX2 IRX3 IRX4 IRX5 ISL1 ISL2 ISM1 JCAD KBTBD11 KCNA2 KCNA4 KCNC2 KCND2 KCNG1 KCNIP4 KCNJ2 KCNK1 KCNK2 KCNN2 KCNS3
KCNV1 KCTD8 KDR KHDRBS2 KIF12 KIF17 KITLG KLF4 KPRP L3MBTL1 L3MBTL4 LAMA1 LAMP5 LBX1 LEPR LHFPL4 LHPP LHX1 LHX3 LHX5 LHX6 LHX8 LIMCH1 LMX1A LOXL1
LRAT LRATD1 LRIG3 LRP12 LRP1B LRP5 LRRC49 LSM7 LTBP4 LTBR LUZP2 LYPD6 LYPD6B LZTS1 MACROD2 MAD1L1 MAGI2 MAL2 MALL MAN1C1 MAP1B MARCKS MARK1 MAST1 MATCAP1
MDGA2 ME1 MEDAG MEGF10 MEIS1 MEIS2 MEST METAP1D MFAP2 MIB2 MICU3 MIPOL1 MKX MME MMP14 MMP16 MOCS1 MOGAT1 MPPED2 MPV17L MST1R MSX2 MTARC1 MTARC2 MTCL2
MTMR7 MTNR1A MTSS2 MYO10 MYO1F MYO3A MYO5C MYO9B MYOD1 MYRIP NALCN NCAM2 NCOR2 NEFH NEFM NELL1 NETO1 NEURL1B NFATC1 NFIC NFIX NGF NHLH2 NID1 NKAIN3
NKAPL NKX1-2 NKX2-1 NKX2-6 NKX2-8 NKX3-2 NKX6-2 NLGN4X NLGN4Y NOL4 NOS1 NOS2 NOTCH3 NPAS2 NPAS4 NPFFR1 NPHS2 NPR1 NPTX2 NPY1R NPY5R NR2E1 NR2F2 NR6A1 NRG1
NRG3 NRK NRN1 NRXN1 NRXN2 NRXN3 NSUN7 NTM NTSR1 NTSR2 NWD2 NXPH2 OBSL1 OGDHL OLIG1 OLIG2 ONECUT1 ONECUT3 OPA3 OPCML OPRD1 OPRK1 OSBPL5 OTX2 P2RX2
P2RY6 P4HA3 PABPC5 PAK5 PAPLN PARVA PATJ PAX1 PAX3 PAX6 PAX9 PCDH10 PCDH17 PCDH19 PCDH7 PCDH8 PCDHA2 PCDHA7 PCDHA9 PCDHAC2 PCDHGA1 PCDHGA2 PCDHGA4 PCLO PDE1C
PDE3A PDE4B PDE4D PDGFC PDLIM3 PDLIM4 PDX1 PDZRN3 PDZRN4 PENK PGLYRP2 PHACTR2 PHOSPHO1 PHOX2A PHOX2B PHYHIPL PIEZO2 PITX1 PITX2 PITX3 PLA2G6 PLA2G7 PLD4 PLK2 PLK5
PLOD2 PLPP2 PLPPR5 PLXDC2 PNPLA5 POFUT2 POLR1G POU3F3 PPP1R13L PPP1R14A PRDM13 PRDM15 PRDM16 PRICKLE1 PRIMA1 PRKAA2 PRKAR1B PRKD1 PROM1 PRR12 PRR16 PRR18 PRRT2 PTCH2 PTGS2
PTPN13 PTPN5 PTPRB PTPRD PTPRG PTPRS PTPRZ1 PXDN RAB32 RAB34 RAB42 RANBP17 RAPGEFL1 RARA RARRES1 RASGRF1 RASSF4 RBP1 RBP4 RELN RFX6 RGS17 RGS20 RGS9BP RHBG
RHOD RIMS3 RIPPLY2 RNF180 RNF207 RNF208 RNF220 RPL31 RSPH6A RSPO1 RSPO2 RTEL1 RTKN2 RXRA RYR2 SACK1B SALL1 SALL3 SARM1 SBF1 SCARA3 SCG3 SCRT2 SCTR SCUBE1
SDK1 SECTM1 SEMA3C SEMA5A SERTM1 SEZ6 SFRP2 SH3BP5L SHISA2 SHOX2 SIM1 SIM2 SIX3 SIX6 SKOR1 SLC16A11 SLC16A9 SLC24A4 SLC25A2 SLC25A21 SLC25A47 SLC27A6 SLC2A14 SLC2A3 SLC30A10
SLC32A1 SLC34A2 SLC39A4 SLC44A2 SLC5A7 SLC6A11 SLC6A17 SLC7A14 SLC8A2 SLC9A3 SLCO4A1 SLIT2 SLIT3 SLITRK5 SMOC2 SMTNL2 SNCAIP SNED1 SNU13 SOBP SORCS1 SORCS2 SORCS3 SOX1 SOX11
SOX14 SOX17 SOX8 SP9 SPAG17 SPART SPTBN4 SRRM3 SST SSTR1 ST6GAL2 STAC STC2 STEAP2 STK32A STUB1 SULF2 SULT4A1 SYBU SYMPK SYN3 SYNDIG1 SYNDIG1L SYT12 SYT14
SYT6 SYT7 SYT9 TACR1 TAL1 TBC1D9 TBCD TBX1 TBX18 TBX20 TBX3 TCF15 TDRD5 TDRP TENM4 TERT TFAP2A TGFB1I1 TGFBI THBD THBS4 THRB TJP1 TLX2 TM6SF2
TMC8 TMEM108 TMEM121 TMEM132C TMEM132D TMEM171 TMEM179 TMEM229A TMEM37 TMPRSS9 TMTC1 TNK1 TP73 TPPP3 TRAM1L1 TRAPPC12 TRIL TRIM58 TRIM71 TRIP10 TRIQK TRPC4 TSPYL5 TSSK3 TTC22
TTLL10 TTPA TUBGCP5 TWIST1 UCHL1 UCP1 UGGT2 UGT8 UNC5C UNC80 UNCX UPK3A UPP1 USH1C UTF1 VAX1 VGLL2 VGLL3 VSTM2A VWA3B VWA5B1 VWC2 VWCE VWDE WDFY3
WDR17 WNT2 WNT5A WNT9B WRAP73 WT1 WWTR1 XRCC3 ZAR1 ZBTB16 ZBTB7C ZDHHC1 ZFHX3 ZFHX4 ZFP2 ZFP28 ZFPM2 ZIC1 ZIC4 ZIK1 ZNF148 ZNF160 ZNF347 ZNF385B ZNF454
ZNF471 ZNF486 ZNF506 ZNF532 ZNF536 ZNF608 ZNF665 ZNF667 ZNF679 ZNF697 ZNF709 ZNF722 ZNF735 ZNF804B ZNF831 ZSCAN18
